# Arthritis, Collagen-Induced

Organism: Homo sapiens
Source: DisGeNET, curated associations
Class: Experimental Model of Disease

Associated genes (40):
- AHR (aryl hydrocarbon receptor): score 0.30; CTD; 1 papers
- ALB (albumin): score 0.30; CTD; 1 papers
- CALCA (calcitonin related polypeptide alpha): score 0.30; CTD; 1 papers
- CAT (catalase): score 0.30; CTD; 1 papers
- CD69 (CD69 molecule): score 0.30; CTD; 1 papers
- COL2A1 (collagen type II alpha 1 chain): score 0.30; CTD; 9 papers
- CP (ceruloplasmin): score 0.30; CTD; 1 papers
- CRP (C-reactive protein): score 0.30; CTD; 1 papers
- DNMT1 (DNA methyltransferase 1): score 0.30; CTD; 1 papers
- EGFR (epidermal growth factor receptor): score 0.30; CTD; 1 papers
- ACSL1 (acyl-CoA synthetase long chain family member 1): score 0.30; CTD; 1 papers
- ACSL4 (acyl-CoA synthetase long chain family member 4): score 0.30; CTD; 1 papers
- GSK3B (glycogen synthase kinase 3 beta): score 0.30; CTD; 1 papers
- IFNG (interferon gamma): score 0.30; CTD; 2 papers
- IL1B (interleukin 1 beta): score 0.30; CTD; 4 papers
- IL4 (interleukin 4): score 0.30; CTD; 1 papers
- IL6 (interleukin 6): score 0.30; CTD; 3 papers
- IL10 (interleukin 10): score 0.30; CTD; 2 papers
- IL13 (interleukin 13): score 0.30; CTD; 1 papers
- IL17A (interleukin 17A): score 0.30; CTD; 1 papers
- LEP (leptin): score 0.30; CTD; 1 papers
- MMP3 (matrix metallopeptidase 3): score 0.30; CTD; 1 papers
- MPO (myeloperoxidase): score 0.30; CTD; 1 papers
- TNFRSF11B (TNF receptor superfamily member 11b): score 0.30; CTD; 1 papers
- ABCB1 (ATP binding cassette subfamily B member 1): score 0.30; CTD; 1 papers
- PTGER4 (prostaglandin E receptor 4): score 0.30; CTD; 1 papers
- RAG2 (recombination activating 2): score 0.30; CTD; 1 papers
- SAA1 (serum amyloid A1): score 0.30; CTD; 1 papers
- SFRP4 (secreted frizzled related protein 4): score 0.30; CTD; 1 papers
- STAT1 (signal transducer and activator of transcription 1): score 0.30; CTD; 1 papers
- STAT3 (signal transducer and activator of transcription 3): score 0.30; CTD; 2 papers
- TAC1 (tachykinin precursor 1): score 0.30; CTD; 1 papers
- TNF (tumor necrosis factor): score 0.30; CTD; 9 papers
- VEGFA (vascular endothelial growth factor A): score 0.30; CTD; 2 papers
- IL33R (interleukin 33 receptor): score 0.30; CTD; 1 papers
- ADIPOQ (adiponectin, C1Q and collagen domain containing): score 0.30; CTD; 1 papers
- ACSL5 (acyl-CoA synthetase long chain family member 5): score 0.30; CTD; 1 papers
- TXNDC5 (thioredoxin domain containing 5): score 0.30; CTD; 1 papers
- IL33 (interleukin 33): score 0.30; CTD; 1 papers
- MIR152 (microRNA 152): score 0.30; CTD; 1 papers

UMLS: C0971858
